Broad phalanx of the toes
Homo sapiens, DisGeNET, all sources

UMLS: C4023986
Class: Anatomical Abnormality

Score 0.1 to 0.3 (17):
BMPR1A, GNAO1, KCNA1, NEUROD2, PTEN, SCN2A, CDKL5, STXBP1, CASK, PIGQ, PNKP, PIGP, WDR19, SLC25A22, TRIM8, SIK1, ARX
